GO term: ubiquitin-like protein conjugating enzyme activity
Species: Caenorhabditis elegans
Database: Gene Ontology annotations
Description: Isoenergetic transfer of a ubiquitin-like protein (ULP) from one protein to another molecule, usually another protein, via the reaction X-SCP + Y = Y-SCP + X, where both the X-SCP and Y-SCP linkages are thioester bonds between the C-terminal amino acid of SCP and a sulfhydryl side group of a cysteine residue.
Identifier: GO:0061650
Synonyms: small conjugating protein conjugating enzyme activity
Parent terms: is a ubiquitin-like protein transferase activity
Child terms with annotated genes: ubiquitin conjugating enzyme activity (23); NEDD8 conjugating enzyme activity (1); SUMO conjugating enzyme activity (1); UFM1 conjugating enzyme activity (1); Atg8-family conjugating enzyme activity (1)
Aspect: molecular function
Evidence codes: IEA electronic annotation

Genes annotated directly (1):
- ubc-13 (Ubiquitin-conjugating enzyme E2 13): enables, IEA

Further genes annotated to more specific terms (26):
ubc-9, ubc-26, ubc-19, ubc-24, ubc-12, ubc-3, uev-3, ubc-15, ubc-7, ufc-1, ubc-8, ubc-6, ubc-14, uev-2, atg-3, ubc-22, ubc-18, ubc-20, let-70, ubc-25, ubc-21, ubc-17, ubc-16, C28G1.10, wwp-1,
ubc-1
